Organism: Homo sapiens
Source: miEAA, miRPathDB GO Biological process mature

microRNAs (44):
- hsa-let-7b-5p
- hsa-miR-100-5p
- hsa-miR-103a-3p
- hsa-miR-106b-5p
- hsa-miR-130b-3p
- hsa-miR-141-3p
- hsa-miR-148a-3p
- hsa-miR-155-5p
- hsa-miR-15a-5p
- hsa-miR-15b-5p
- hsa-miR-16-5p
- hsa-miR-17-5p
- hsa-miR-183-5p
- hsa-miR-18a-5p
- hsa-miR-195-5p
- hsa-miR-199a-5p
- hsa-miR-200c-3p
- hsa-miR-20a-5p
- hsa-miR-20b-5p
- hsa-miR-21-5p
- hsa-miR-26a-5p
- hsa-miR-27a-3p
- hsa-miR-27b-3p
- hsa-miR-30c-5p
- hsa-miR-331-3p
- hsa-miR-34a-5p
- hsa-miR-3617-5p
- hsa-miR-376a-5p
- hsa-miR-424-5p
- hsa-miR-4667-5p
- hsa-miR-4700-5p
- hsa-miR-484
- hsa-miR-497-5p
- hsa-miR-503-5p
- hsa-miR-543
- hsa-miR-615-3p
- hsa-miR-625-3p
- hsa-miR-641
- hsa-miR-6789-5p
- hsa-miR-6824-5p
- hsa-miR-6838-5p
- hsa-miR-8089
- hsa-miR-92a-3p
- hsa-miR-93-5p

microRNA set: cellular protein catabolic process
